Organism: Homo sapiens
Source: Enrichr library PFOCR Pathways 2023
Set type: genes read from a pathway figure of a published paper
Resource: https://pfocr.wikipathways.org/

Genes (9):
- ABI2 (abl interactor 2)
- ABI3 (ABI family member 3)
- BAG6 (BAG cochaperone 6)
- EMP2 (epithelial membrane protein 2)
- FUS (FUS DNA/RNA binding protein)
- HSF1 (heat shock transcription factor 1)
- HSF4 (heat shock transcription factor 4)
- LIPI (lipase I)
- MYB (MYB proto-oncogene, transcription factor)

Gene list: PMC5460890 F10
Study: PMC5460890
